# Interfrontal craniofaciosynostosis

Organism: Homo sapiens
Source: DisGeNET, all sources
Class: Congenital Abnormality

Score 0.3 or more (1):
- FGFR1 (fibroblast growth factor receptor 1)

Score below 0.1, mostly text-mined (6):
RUNX2, GLI3, KRAS, PTCH1, CDON, FREM1

UMLS: C0432122
